Organism: Homo sapiens
Source: Enrichr library Rummagene signatures
Set type: gene sets mined from supplementary tables of open-access papers
Resource: https://rummagene.com/

Labelled up (230):
MT-CO1, UGDH, PSMB9, LY96, TIMD4, MYO1G, LAMA3, PDE6C, UAP1, EIF4B, RNF122, ADCY7, DHTKD1, CD48, GSDMD, MSR1, ACP5, CP, MICOS10-NBL1, CDR2, CD180, FCGR3B, ETNPPL, HK3, PTPN6,
SLC31A2, BTK, GPLD1, ANKRD29, CD68, CARD11, MAF, SLC2A3, SPIB, CSF1R, ARHGAP30, FOXA2, GHR, MSN, IGF2BP3, GNG2, MMP19, PRKCB, IFITM2, MEP1B, ANO1, LAX1, AGAP2, SFXN1, PDE7A,
IFITM3, KCTD12, IRAG2, ZNF286B, TPM1, CMTM3, ANKS4B, SLC2A14, ZEB2, PLCB2, SIGLEC5, FERMT3, WAS, IGSF6, BMF, MT-ND1, TNFRSF1B, ME3, RUNX1T1, PLCL2, CBR3, DERL1, FABP5P3, SLC23A1, SERPINA6,
UBD, CCDC88B, RASGEF1A, CYP2C18, CDC25B, FHIT, LAT2, CROCC, ECEL1, IL2RB, MT1X, CMAS, CMTM7, PCK2, FMO3, GSTP1, GOT1, FCGR3A, DOCK8, RGS19, SLC22A7, CUX2, PIK3CD, SEC14L4, NKG7,
GRAPL, IER5, ITIH1, SIGLEC14, CDH5, TLR2, GZMH, NLRC4, ARHGAP4, LYZ, C1QB, ABR, FGD3, SMAD7, CD8A, FABP5, PTPN7, VSIG4, VSIR, ZNF286A, ARHGAP25, MPL, ADGRG5, GMFG, CARD14,
TNFRSF12A, CDH17, CDKN1C, DOK2, SLC1A2, OVOL2, LBH, EPCAM, SEC24D, CLDN15, TBC1D8, MT2A, PLAU, BCL11B, TNC, FGR, CCL4, H1-4, NEK1, SLC17A2, CYP4B1, PTPRJ, ARMCX6, NBL1, LXN,
SIPA1L2, CYP11A1, MT-CYB, C2CD2L, EPB41L3, MYOF, PTGS1, ITGB7, ERBB3, SMAD9, BPHL, LCP2, DEF6, EZR, CCL4L2, DNAJB9, CD5L, ITGAL, TNFAIP2, PNMA2, DENND1C, KIF21B, COTL1, BACE2, ANKRD1,
PLA2G12A, MXD3, VAV1, FCER1G, LRCH4, SLC46A2, GZMB, EPHB4, GPT2, DMBT1, C1QC, LTF, C1QA, BASP1, FGD2, LCN2, TMC6, PLVAP, LMBR1L, ZSCAN25, TUBB, DIO1, MPC1, IER5L, LGALS4,
SPP1, FST, REEP4, GRAP, PACS1, ITGB2, GLI1, SURF2, MS4A7, ARHGAP17, PER2, PTPRC, BHLHE40, IGFALS, LAMB3, TBXAS1, TMTC1, EFHD2, RASSF4, CDC25A, INHBE, MPC2, MST1, CD72, CCL4L1,
MST1L, SDC3, UBASH3B, CCN2, SIT1

Gene list: PMC2949829-1746-6148-6-44-S1.XLS-IM Vs CTR1-Genes Up-Regulated In IM Treated Animals Compared Versus Control Group 1 CTR1
Study: PMC2949829
